Organism: Mus musculus
Source: ChIP-Atlas target genes
Method: ChIP-seq peaks within 1 kb of the transcription start site, averaged over public experiments; at most 1,000 genes are listed

Genes ranked by mean peak score (1000):
Fam227b, Dtwd1, Tmx4, Mks1, Xrcc1, Pinlyp, Ccdc30, Pofut2, Cfap298, Rfx1, Wdr90, Chlsn, Foxj1, E4f1, 1700030J22Rik, Dynlt2b, Mthfr, Clcn6, Zdhhc1, Tecpr2, Cinp, Dync2i2, Zc3h3, Ssbp2, Fam131a,
Gar1, Jund, Jam3, Mapre3, Rundc1, Ptges3l, Tctn1, Cenpf, Sde2, Saxo2, Efl1, Lsm10, Anks3, Dnaaf8, Lrrc56, Hras, Ncoa5, Eaf2, Ccdc57, Ropn1l, Mok, Rtca, Pigx, Cep19, Mycbp,
Dnajc16, Sik3, Pafah1b2, Smpd2, Ppil6, Ufsp2, Cfap96, Map1a, Mafa, Dnttip1, Ccdc181, Prkar1b, Dnaaf5, Dyrk1b, Oxnad1, Dph3, Lrrc73, Cyp46a1, Eif2b2, Fam204a, Pnma1, Pin1, Atosa, Acap2, Ubn2,
Ube2o, Cfap20, Dyrk1a, Pold3, Cep112, Dusp18, 4921536K21Rik, Stk32c, Lrrc27, Dynll1, Meig1, Cabin1, Tsga10, Wdr27, 1600012H06Rik, Ubxn6, Asb7, Hsdl1, Dnaaf1, Ift22, Klhl18, Kif9, Matcap2, Ccdc34, Tctn2,
Ankrd13d, Sema4b, Mark3, Cetn4, Bbs12, Mindy4, Sik1, Ebna1bp2, Cfap57, Orai3, Tmem209, Ssmem1, Ptdss2, Agtrap, Rlf, Kif18a, Arl6, Nup50, Dnai4, Mier1, Micos10, Trim2, Pak4, Kifbp, Rsph1,
Nsmce1, Syt5, Sf3a1, Ccdc157, Rer1, Morn1, Otub1, Ift57, Wdfy1, Armc9, Azin2, Gcc2, Dmwd, Nek2, Fbxw7, Tada2b, Cfap184, Ap1s1, Map9, Dcp1b, Zswim1, Eif2s1, Atp6v1d, Bbs5, Dnajc10,
Lztfl1, Usp30, Ywhaq, Bdp1, Nek11, Aste1, Gtf3c1, Katnip, Samd4b, Gmfg, Trit1, Cplane2, Irak1bp1, Ccno, Tsnaxip1, Ranbp10, Rabl2, Leng8, Ehd1, Dad1, Abhd4, Map6, Rnf141, Ing1, Mib2,
Morn2, Dhx57, Pcgf1, B9d2, H1f10, B9d1, E2f8, Chd4, Dnajc1, Cstpp1, Marchf8, Akap11, Cdk2ap2, Mapre2, Tmem9, Prkcsh, Odad3, Rpl30, Tubgcp3, Per1, Csnk1g2, Odf2, Ift54, Stxbp4, Cox11,
Prepl, Camkmt, Rpgrip1l, Fto, Dnajc25, Shq1, Cfap74, Ubxn2b, Etfrf1, Dnai7, Prdm4, Josd2, Spout1, Nme7, Blzf1, Adgb, Sdcbp, Etfbkmt, Cep162, Cep41, Tmem237, Ctxn1, Bbs1, Ptges2, Crnkl1,
Cfap61, Ppp1r16a, Wdr31, Sipa1l1, Taok2, Mpc2, Dcaf6, Mast3, Cherp, Ralgapa1, Tfip11, Rfc5, Ttll10, Elmod2, Lmna, Smg7, Pierce2, Ccpg1, Rhbdd2, Tpm3, Itsn1, Cryzl1, Ccdc39, Dync2li1, Ppp2r1a,
Sec61a2, Zfp24, Lyrm4, Fars2, Thnsl1, Enkur, Mink1, Mafg, Nucb2, Tmem167b, Ttc21a, Gorasp1, Rpn1, Oscp1, Mbd4, Ift122, Txndc17, 4933427D14Rik, Sirt3, Psmd13, Tmem107, Cdk4, Gtf2e2, Ubxn11, Mrpl10,
Lrrc46, Capn10, Ywhae, Cimap3, Nudt2, Kif24, Fanci, Stk11ip, Mlec, Acox3, Tube1, Fam229b, Tmem138, Cyb561a3, Pold2, Hmgcr, Srsf7, Hydin, Lrguk, Fank1, Dhx32, Cfap65, Rhpn1, Psmc3ip, Agbl3,
Cars1, Dync2h1, Dcun1d5, Poll, Dpcd, Rap2a, Wdr7, Cdc37, Katnal2, Igsf9, U2af2, Igsf11, Ankef1, Zfp688, Dync2i1, Tbc1d32, Zfp523, Spice1, Eif4a3, Ap1m1, Cfap54, Dagla, Hspa12a, Eno4, Dusp6,
Sun3, Gm11992, Ipo4, Chchd3, Naa40, Plch1, Spata7, Rpf2, Ak1, 2900026A02Rik, Dym, Efhc1, Tasp1, Cfap69, Dnah9, Sfi1, Prr7, Ccar2, Map3k12, Cfap44, Clxn, Cnpy3, Dyrk3, Arf3, Trip12,
Fbxo36, Cfap36, Prmt5, Klhdc9, Brms1, Ccdc184, Ppp4r3b, Gtf2f1, Ankrd54, Katnal1, Pkig, Dnaaf11, Cfap91, Pomt2, Pik3r2, Gstz1, Casp6, P4ha1, Hsph1, D3Ertd751e, Spata24, Alkbh5, Nap1l1, Mtmr6, Snrpd2,
Qpctl, Mrps9, Ddx41, Chchd6, Iqce, Ankfy1, Tekt4, Sf3b5, Pds5b, Gde1, Msmo1, Drc11, Zfp287, Bbs9, Klf2, Brd3os, Ap3d1, Slc60a2b, Intu, Pak1ip1, Togaram1, Slc25a3, Klhl28, Tomm7, Msi1,
Kif23, Drc2, Nbr1, Brca1, Ywhaz, Rfx3, Cog7, Dpy19l1, Stoml2, Qtrt2, Naga, Ccdc191, Lman2l, Ddx24, Spats1, Mocs3, Dpm1, Phf20, Cimip6, Rnf5, Lca5l, Trub2, Ift81, Sdccag8, Cep170,
Pick1, Bub1, Thbs3, Mtx1, Cmtr2, Dalrd3, Klhdc10, Fam98b, Knop1, Iqck, Zfp36l2, Fam151b, Tex9, Arid4a, Rrp12, Mlf1, Fndc11, Ccdc13, Med9, Lrrc49, Slc25a46, Hmgn2, Ift38, 1700037C18Rik, Slc25a14,
Prr3, Gnl1, Srek1, Tmem231, Celf3, Rpl35a, Iqcg, Spg21, Cpap, Rrp7a, Sertad3, Tnpo1, Dffb, Cep104, Nsdhl, Dynlt1b, Cetn2, Cfap410, Ppm1e, Dnaja1, Ttll13, Rgl1, Arpc5, Bbs4, Sec22c,
Derl1, Afg1l, 1700010I14Rik, Gnl2, Gpn3, Fam216a, Spag1, Ndufs5, Aopep, Prkar1a, Rab36, Abi2, Cnot10, Cdc14a, Ogfod2, Slf1, 2210408I21Rik, Ttll1, Spata6, Cipc, Cacfd1, Phc2, Hat1, Kiz, Psma5,
Ccdc126, Tent5c, Setd4, Timm10, Wdr35, Smc6, Gen1, Kti12, Abhd2, Rsph14, Fzr1, Cyth2, Zfyve28, Cfap99, Trip4, Csnk1g1, Copz1, Arfip1, Tbcel, Dixdc1, Tmtc3, Cep290, Sgta, Odc1, Fbf1,
Fasn, Iqsec1, Kif6, Cfap141, Iqch, Aagab, Znhit1, Plod3, Ptpn13, Gm12500, Ampd2, Cfap43, Rnf40, Mapk10, Cfap119, Tbc1d19, AI429214, Spef1l, Fam161a, Asb1, Ahi1, Tedc1, Ift56, Cfap144, Spcs1,
Glt8d1, Enkd1, Actr6, 4933405L10Rik, Myg1, Plin5, Gnaz, Pcsk1n, Dnal1, Kcnip3, Ap2a1, Tdrp, Cenph, Rtl5, Nat14, Npcd, Cbx6, Dner, Dusp3, Usp29, Peg3, Neurl4, 2810408A11Rik, Dnaaf3, Psmd8,
Lrriq1, Churc1, Gemin8, Map7, Sec16a, Efcab12, Ppm1g, Sfxn2, Arl3, Adissp, Wdr73, Mzf1, Rusf1, Tpgs1, Spef2, Tsen2, Lrrc10b, Dlec1, Meak7, Stx8, Cfap52, Adgra1, Copb2, Trim39, Pkd1,
Rab28, Morn4, Skic2, Nelfe, Cdkl3, Lrrc23, Ttll9, Erf, Kmt5c, Nek4, Odad4, Foxo6, Rab11fip2, Dnal4, Repin1, Ip6k2, Dynlt1f, Dynlt1c, Tspyl4, Vps13a, Rsph4a, A930007A09Rik, Pnkd, Spata2, Rnf114,
Pyroxd1, Ift70b, Fsip1, Ttll3, Mns1, Zc2hc1c, Acyp1, Tmem216, Mgat1, Dhx16, Tmem53, Armh1, Cdca4, Plec, Ift88, Mypop, Bbs7, Kif3b, Arl4a, Orai2, Klhl7, Gmppb, Dnah11, Slc27a1, Hspbp1,
Slc4a8, Lmtk3, Fbxw9, Mrpl39, Pcnx4, Zswim2, Tor3a, Ccnc, Wdr54, 1700003E16Rik, Mrpl22, Ppp5c, D5Ertd579e, Phaf1, Timm13, Prkn, Pacrg, Nudc, Rfx2, Tctn3, Mapk15, Entpd1, Dnajc7, Rpp38, Nme5,
Spef1, Galk2, Cops2, Wdr19, Dnajb2, Actr1a, Ndufa8, Morn5, Nphp1, Cystm1, Ttll5, Erg28, Ift172, Glb1l2, Glipr1l3, Pef1, Get1, Dlg4, Cxxc1, Glipr1l1, Tapbp, Wdr17, Lmbrd1, Fbxo16, Pkp4,
Fam227a, Ccdc148, Cby1, Cbx5, Tmem218, Ccdc107, Chrm4, Faap24, Dstn, Zfp719, Calm2, Klf10, Cfap46, Ubl3, Hspa4l, Mrpl58, Fam90a1b, Apoo, Oxld1, Ccdc137, Gdpgp1, Cib1, Ankrd42, Cep128, Aspm,
Kdm4a, Eri3, Pbx4, Rfc1, Dnajc24, Mul1, Stk35, Wdr13, Xrra1, Spcs2, Dennd2a, Ppp1r7, Pask, Alms1, Dennd2b, Ssx2ip, Sanbr, Lrif1, Lrriq3, Fpgt, Stox1, Cwf19l2, Btrc, Rnf32, Cfap263,
Gpr137, Bad, Eef2kmt, Rtl6, Zfp653, Abl1, Stk16, Glb1l, Qtrt1, Akirin1, Cfap20dc, Nacad, Dnajc27, Gpr19, Ccdc138, Tob1, Stx18, Peli1, Wdtc1, Atp1a1, Rsrc2, Kntc1, Trim37, Spata17, Gpatch2,
Cfap73, Bloc1s1, Ift27, Saraf, Smpd3, Polr2f, 1700088E04Rik, Camk2a, Cops3, Mia3, Map3k14, Uvrag, Crocc2, Drc4, Yeats2, Entpd7, Tuba1a, Jun, Eftud2, Dnaaf19, Nsmf, Ulk4, Ttc41, Hsp90b1, Cdkl1,
Tcp11, Tufm, Sppl2b, Lsm7, Gm973, Cfap418, Coq8b, Sorbs2, Lekr1, Liat1, Arl2bp, Phc1, Ccdc74a, Atf6, Usp20, BC005624, Parp8, Dnajc15, Zeb1, Rpl22l1, Xpr1, Jakmip2, Otud5, Fig4, Ak9,
Med31, 4930563E22Rik, 4930453N24Rik, Drc1, Qars1, Srfbp1, Matk, E2f5, Usp2, Polr3h, Wars2, Wdr93, Pex11a, Fkbpl, Ttf1, Ccdc180, Wdpcp, Rps6kc1, Mdh1, Catip, Cfap97d2, Pspc1, Cfap77, Safb2, Safb,
Tmem219, Tmem17, Edem3, Tbc1d16, Ccdc40, Clba1, Spaca9, Ak8, Tspan3, Nqo1, Fam219a, Dnai1, Shoc2, H13, Bbip1, Ddx39b, Ift43, Cep164, Cibar2, Zdhhc23, Trp53bp1, Nbas, Dhx40, Ccdc102a, Zfp664,
Pnp, Ccdc92, Rsph9, Mex3c, 2610524H06Rik, Cpd, Fbxl2, Chchd2l2, Tmem64, Fam167a, Zmynd10, Bclaf1, Ap2b1, Yipf3, Polr1c, Pex11g, Dcaf12, Myo10, Fam76a, Fam110a, Spata33, Chmp1a, Tmem95, Rpl35, Naa20,
Ift74, Ap3m2, Ttll4, Tubb4b, Pcf11, Whrn, Tom1l2, Ptpn4, Drc3, Tent4a, Mpc1, Brat1, Tulp3, Iqcc, Cfap221, Nubpl, Xylb, Nfe2l1, Fez1, Wwox, Nemp1, Cimip5, Ccs, Ccdc87, Pitpna,
Arf2, Cfap58, Dnaaf2, Gtf3c4, Ddx31, Ctnna2, Klf4, Evi5l, Rpl24, Tex26, Celf6, Hcn4, Coq3, Hsp90aa1, B3galnt2, Akap19, Pltp, Mtmr14, 1500009L16Rik, Nim1k, Rasal2, Spns1, Actr1b, Zfp446, Rfc2,
Cacybp, Tsr1, Sgsm2, Tmem108, Igbp1, Fam222a, Zfp512, Eif5, Bud13, Zfp386, Cfap70, Prkar2b, Cfap157, Tmed8, Samd15, Smarcad1, Fam81a, Tgfbrap1, AI597479, Timm21, Fbxo15, Dmxl2, Tm9sf4, Ip6k1, Bola1,
Dipk2a, Slc60a2a, Tmed10, Ift52, Srsf1, Arrdc4, Sys1, Tnks, Mtr, Elp1, Abitram, Nav2, Pacrgl, Nphp4, Kcnab2, Rps3, Znhit2, Ccnb2, Otud3, Thop1, Braf, Pole3, 4933430I17Rik, Fam161b, Coq6

Factor: Rfx1 (regulatory factor X, 1 (influences HLA class II expression))
